GO term: L-isoleucine transmembrane transporter activity
Species: Saccharomyces cerevisiae S288C
Database: Gene Ontology annotations
Description: Enables the transfer of L-isoleucine from one side of a membrane to the other. L-isoleucine is (2R*,3R*)-2-amino-3-methylpentanoic acid.
Identifier: GO:0015188
Parent terms: is a neutral L-amino acid transmembrane transporter activity; is a L-amino acid transmembrane transporter activity; is a branched-chain amino acid transmembrane transporter activity
Aspect: molecular function
Evidence codes: IGI genetic interaction; IMP mutant phenotype

Genes annotated directly (3):
- AVT1 (Avt1p): enables, IMP PMID:11274162
- AVT3 (Avt3p): enables, IGI with AVT4 PMID:11274162; IMP PMID:11274162
- AVT4 (Avt4p): enables, IGI with AVT3 PMID:11274162; IMP PMID:11274162
